GO term: regulation of DNA damage checkpoint
Species: Bos taurus
Database: Gene Ontology annotations
Description: Any process that modulates the frequency, rate or extent of a DNA damage checkpoint.
Identifier: GO:2000001
Parent terms: is a regulation of cellular response to stress; is a regulation of cell cycle checkpoint
Regulates: regulates DNA damage checkpoint signaling
Child terms with annotated genes: regulation of mitotic DNA damage checkpoint (1); positive regulation of DNA damage checkpoint (1)
Aspect: biological process
Evidence codes: IBA biological aspect of ancestor; IEA electronic annotation; ISS sequence or structural similarity

Genes annotated directly (4):
- CRY1 (cryptochrome circadian regulator 1): involved in, IEA
- ETAA1 (ETAA1 activator of ATR kinase): involved in, ISS; IBA; IEA
- RFWD3 (ring finger and WD repeat domain 3): involved in, IEA
- WDR76 (WD repeat domain 76): involved in, IBA

Further genes annotated to more specific terms (1):
- MAP3K20 (mitogen-activated protein kinase kinase kinase 20)
